Organism: Mus musculus
Source: Gene Ontology annotations
Aspect: biological process
Evidence codes: IBA biological aspect of ancestor; IDA direct assay; IEA electronic annotation; IMP mutant phenotype; ISO sequence orthology; ISS sequence or structural similarity; TAS traceable author statement

Genes annotated directly (46):
- Amot (angiomotin): acts upstream of or within, IMP PMID:12902404
- Cysltr1 (cysteinyl leukotriene receptor 1): acts upstream of or within, IDA (occurs in T cell) PMID:16002666
- Tymp (thymidine phosphorylase): acts upstream of or within, TAS PMID:10229200
- Or10j5 (olfactory receptor family 10 subfamily J member 5): involved in, IDA PMID:15522887
- Xcr1 (chemokine (C motif) receptor 1): acts upstream of or within, IDA (occurs in precursor B cell) PMID:10518929 | involved in, IEA
- Kit (Kit proto-oncogene receptor tyrosine kinase): acts upstream of or within, TAS PMID:12140361 | involved in, IEA
- Ear2 (eosinophil-associated, ribonuclease A family, member 2): involved in, IDA PMID:12855582; IBA
- Cxcl15 (C-X-C motif chemokine ligand 15): acts upstream of or within, IDA PMID:10714680 | involved in, IEA
- Cx3cl1 (C-X3-C motif chemokine ligand 1): involved in, ISS; ISO; IEA
- Rac1 (Rac family small GTPase 1): involved in, ISO
- Ccr7 (C-C motif chemokine receptor 7): acts upstream of or within, IMP PMID:10520991 | involved in, IEA
- S1pr1 (sphingosine-1-phosphate receptor 1): involved in, IMP PMID:11032855; IMP PMID:11726541
- Cx3cr1 (C-X3-C motif chemokine receptor 1): involved in, IEA; ISO
- Ccl24 (C-C motif chemokine ligand 24): acts upstream of or within, IDA PMID:11067944
- Nup85 (nucleoporin 85): acts upstream of or within, IDA PMID:15995708
- Ccn1 (cellular communication network factor 1): involved in, ISO
- Cxcl10 (C-X-C motif chemokine ligand 10): involved in, IEA; ISS; ISO
- Ccr6 (C-C motif chemokine receptor 6): involved in, IDA PMID:20068036; IEA; ISO
- Cmklr1 (chemerin chemokine-like receptor 1): involved in, IBA; IEA; ISO
- Blvra (biliverdin reductase A): acts upstream of or within, IMP (part of response to lipopolysaccharide; occurs in macrophage) PMID:30952817
- Ccr3 (C-C motif chemokine receptor 3): acts upstream of or within, IDA PMID:7594543 | involved in, IEA
- Ccr4 (C-C motif chemokine receptor 4): acts upstream of or within, IMP PMID:10811868 | involved in, IEA
- Ccl3 (C-C motif chemokine ligand 3): involved in, ISS
- Rac2 (Rac family small GTPase 2): acts upstream of or within, IDA PMID:12176888 | involved in, IBA
- Ccl25 (C-C motif chemokine ligand 25): acts upstream of or within, IDA PMID:10623805
- Cxcr2 (C-X-C motif chemokine receptor 2): acts upstream of or within, TAS PMID:12470609 | involved in, IEA; ISO
- Xcl1 (chemokine (C motif) ligand 1): acts upstream of or within, IDA (occurs in precursor B cell) PMID:10518929
- Nckap1l (NCK associated protein 1 like): involved in, ISS; IEA; ISO
- Ccr9 (C-C motif chemokine receptor 9): acts upstream of or within, IDA PMID:10623805 | involved in, IEA
- Fgf10 (fibroblast growth factor 10): acts upstream of or within, IDA (occurs in epithelial cell of lung; occurs in lung) PMID:16169547
- Fer (FER tyrosine kinase): acts upstream of or within, IMP PMID:12192036 | involved in, IBA
- Pik3c2g (phosphatidylinositol-4-phosphate 3-kinase catalytic subunit type 2 gamma): involved in, IMP PMID:20536348
- Prok2 (prokineticin 2): involved in, ISS; IEA; ISO
- Lsp1 (lymphocyte specific 1): acts upstream of or within, IMP PMID:10961883
- Ccr10 (C-C motif chemokine receptor 10): acts upstream of or within, IDA PMID:10725696 | involved in, IEA
- Cxcl9 (C-X-C motif chemokine ligand 9): involved in, IEA; ISS; ISO
- Defb4 (defensin beta 4): involved in, IDA PMID:20068036
- Ccl20 (C-C motif chemokine ligand 20): involved in, IDA PMID:20068036; ISO; IEA
- Hc (hemolytic complement): involved in, ISO
- Fpr3 (formyl peptide receptor 3): acts upstream of or within, TAS PMID:12470609
- Ccr8 (C-C motif chemokine receptor 8): acts upstream of or within, IDA PMID:9670926 | involved in, IEA
- Fpr1 (formyl peptide receptor 1): acts upstream of or within, TAS PMID:12470609
- Ccl17 (C-C motif chemokine ligand 17): acts upstream of or within, TAS PMID:9835618 | involved in, IEA
- Dock2 (dedicator of cyto-kinesis 2): acts upstream of or within, IMP PMID:11518968
- Ccl1 (C-C motif chemokine ligand 1): acts upstream of or within, IDA PMID:9670926 | involved in, IEA
- Ptgdr2 (prostaglandin D2 receptor 2): acts upstream of or within, IDA PMID:12878180; ISS PMID:9931443 | involved in, IEA; ISO

Genes annotated directly: involved in, IEA (28):
Ccrl2, C3ar1, Cxcl13, Ccl19, C5ar2, Ackr3, Cxcl16, Cxcr5, Hmgb1, Cxcl12, Cxcl1, Ccr1l1, Cxcr4, Cxcr3, Pf4, Ptafr, Ppbp, Ackr2, Ccr2, Ccr5, Ccr1, C5ar1, Cxcl2, Cxcr6, Cxcr1,
Cxcl3, Ackr4, Cxcl5

Genes annotated directly: involved in, IBA (9):
Ear3 Ear14 Ear1 Ear6 Maco1 Rnase2b Ear4 Fes Ear10

Further genes annotated to more specific terms (239):
Abcc1, Adam8, Agr2, Agtr1a, Agtr1b, AI182371, Alkbh1, Alox5, Angpt1, Ano6, Anxa1, Apoa1, App, Arhgef16, Arhgef5, Arrb2, Bcar1, Bin2, Bmp4, Bsg, C3, Calca, Ccl11, Ccl12, Ccl2,
Ccl21a, Ccl21b, Ccl21c, Ccl22, Ccl26, Ccl27a, Ccl28, Ccl4, Ccl5, Ccl6, Ccl7, Ccl8, Ccl9, Ccn3, Ch25h, Chga, Cklf, Clxn, Cnr2, Colec10, Coro1a, Coro1b, Coro1c, Creb1, Crk,
Crkl, Csf3r, Ctsg, Cxadr, Cxcl14, Cxcl17, Cyp7b1, Defb14, Defb3, Defb33, Defb5, Defb6, Defb7, Defb8, Dock4, Dpep1, Dpp4, Edn2, Edn3, Ednrb, Efna5, Egr3, Elmo1, Elmo2, Elmo3,
Eng, Enpp2, Epha2, Epha7, Ephb1, Fcer1g, Fcgr3, Ffar2, Fgf2, Fgf7, Fgf8, Flrt2, Flrt3, Flt1, Fpr2, Gab1, Gas6, Gbf1, Gm5849, Gna14, Gpr15lg, Gpr183, Gpr25, Gpr35, Hbegf,
Hgf, Hmgb2, Hoxb9, Hsd3b7, Ifng, Igfals, Il16, Il17b, Il17ra, Il17rc, Il1b, Itga1, Itga9, Itgam, Itgav, Itgb2, Itgb2l, Itgb3, Jaml, Lbp, Lef1, Lgals3, Lgr4, Lox, Lpar1,
Lrp1, Lrp2, Lyst, Mdk, Met, Mif, Mmp2, Mmp9, Msmp, Myo9b, Ninj1, Nox1, Nr4a1, Nrg1, Nrg3, Nrp1, Nrp2, Ntf3, Ntn1, Parva, Pde4b, Pde4d, Pdgfa, Pdgfb, Pdgfra,
Pdgfrb, Pgf, Pik3ca, Pikfyve, Pip5k1a, Plcb2, Plec, Plekhg5, Plxna3, Plxna4, Plxnb3, Ppia, Ppib, Prex1, Prkca, Prkcd, Prkcq, Ptn, Ptprj, Ptpro, Rab13, Rac3, Retnlg, Rhoa, Rhog,
Robo1, Rpl13a, Rps19, Rtn4r, Rtn4rl1, Ryk, S100a4, S100a7a, S100a8, S100a9, Saa3, Sbds, Scg2, Scrib, Sema3a, Sema3b, Sema3c, Sema3d, Sema3e, Sema3f, Sema3g, Sema4a, Sema4b, Sema4c, Sema4d,
Sema4f, Sema4g, Sema5a, Sema5b, Sema6a, Sema6b, Sema6c, Sema6d, Sema7a, Slamf1, Slamf8, Slamf9, Slc12a2, Slc37a4, Slit1, Slit2, Slit3, Spp1, Srp54a, Syk, Tafa4, Tgfb2, Tnfsf11, Tpbg, Trem1,
Trem3, Trpm2, Trpm4, Tsc2, Unc5c, Vav1, Vav3, Vcam1, Vegfa, Vegfb, Vegfc, Vegfd, Wnt5a, Wnt7b

GO term: chemotaxis
The directed movement of a motile cell or organism, or the directed growth of a cell guided by a specific chemical concentration gradient. Movement may be towards a higher concentration (positive chemotaxis) or towards a lower concentration (negative chemotaxis).
Identifier: GO:0006935
Synonyms: taxis in response to chemical stimulus
Parent terms: is a taxis; part of response to chemical
Child terms with annotated genes: chemotaxis to arachidonate (1); positive chemotaxis (53); negative chemotaxis (47); cell chemotaxis (221)
